# Metabolism of fat-soluble vitamins

Organism: Rattus norvegicus
Source: Reactome, Enrichment Map gene sets
Note: members projected from human orthologs

Genes (44):
Agrn, Akr1b10, Akr1c1, Akr1c2, Apoa1, Apoa2, Apoa4, Apob, Apoc2, Apoc3, Apoe, Apom, Bco1, Bco2, Clps, Gpc1, Gpc2, Gpc3, Gpc4, Gpc5, Gpc6, Gpihbp1, Lpl, Lrat, Lrp1,
Lrp10, Lrp12, Lrp2, Lrp8, Plb1, Pnlip, Rbp1, Rbp2, Rbp4, Rdh11, Sdc1, Sdc2, Sdc3, Sdc4, Ttpa, Ttr, Ubiad1, Vkorc1, Vkorc1l1

Identifier: R-RNO-6806667.1
